H3 histone acetyltransferase complex
Homo sapiens, Harmonizome dataset GO Cellular Component Annotations 2023

A multisubunit complex that catalyzes the acetylation of histone H3. (Gene Ontology, GO_0070775)

Link: http://amigo.geneontology.org/amigo/term/GO:0070775
Set type: cellular component
Association: gene-cellular component associations from curated gene annotations
Measurement: association by literature curation

Genes (7):
BRD1, BRPF1, BRPF3, ING5, KAT6A, KAT6B, MEAF6
